GO term: protein K48-linked ubiquitination
Species: Aspergillus nidulans FGSC A4
Database: Gene Ontology annotations
Description: A protein ubiquitination process in which a polymer of ubiquitin, formed by linkages between lysine residues at position 48 of the ubiquitin monomers, is added to a protein. K48-linked ubiquitination targets the substrate protein for degradation.
Identifier: GO:0070936
Synonyms: protein K48-linked polyubiquitination
Parent terms: is a protein polyubiquitination
Aspect: biological process
Evidence codes: IBA biological aspect of ancestor

Genes annotated directly (3):
- ANIA_05351 (putative ubiquitin conjugating enzyme): involved in, IBA
- ANIA_08258 (E2 ubiquitin-conjugating protein UBC7): involved in, IBA
- ANIA_00226 (putative ubiquitin conjugating enzyme (UbcC)): involved in, IBA
